2'-5'-oligoadenylate synthetase activity
Rattus norvegicus, Gene Ontology annotations

Catalysis of the reaction: ATP = pppA(2'p5'A)n oligomers. This reaction requires the binding of double-stranded RNA.

Identifier: GO:0001730
Synonyms: (2-5')oligo(A) synthetase activity; 2'-5' oligoadenylate synthetase activity; 2-5A synthetase activity; oligo-2',5'-adenylate synthetase activity
Parent terms: is a adenylyltransferase activity
Aspect: molecular function
Evidence codes: IBA biological aspect of ancestor; IDA direct assay; IEA electronic annotation; ISO sequence orthology; ISS sequence or structural similarity

Genes annotated directly (6):
- Oas1a (2'-5' oligoadenylate synthetase 1A): enables, IDA PMID:7764002; IEA; IBA; ISO
- Oas1k (2 ' -5 ' oligoadenylate synthetase 1K): enables, IEA
- Oas1i (2 ' -5 ' oligoadenylate synthetase 1I): enables, IEA; IBA
- Oas3 (2'-5'-oligoadenylate synthetase 3): enables, IEA; ISS; IBA; ISO
- Oasl2 (2'-5' oligoadenylate synthetase-like 2): enables, IEA; ISS; IBA
- Oas2 (2'-5' oligoadenylate synthetase 2): enables, IEA; ISS; IBA; ISO

Shown not to apply (3):
- Oas1b (2-5 oligoadenylate synthetase 1B): enables, ISS
- Oas1d (2'-5' oligoadenylate synthetase 1D): enables, IBA
- Oasl (2'-5'-oligoadenylate synthetase-like): enables, ISS; ISO
